# netrin receptor activity involved in chemoattraction

Organism: Danio rerio
Source: Gene Ontology annotations
Aspect: molecular function
Evidence codes: IGI genetic interaction

Combining with a netrin signal and transmitting the signal from one side of the membrane to the other to contribute to the directed movement of a motile cell towards a higher concentration of netrin.

Genes annotated directly (1):
- dcc (DCC netrin 1 receptor): enables, IGI with ZFIN:ZDB-GENO-100622-2, ZFIN:ZDB-MRPHLNO-070328-5 PMID:19605629; IGI with ZFIN:ZDB-GENO-100622-2, ZFIN:ZDB-MRPHLNO-070330-1 PMID:19605629

Identifier: GO:0038006
Synonyms: attractive netrin receptor activity; netrin receptor activity involved in positive chemotaxis
Parent terms: is a netrin receptor activity
